Organism: Rattus norvegicus
Source: Alliance of Genome Resources disease annotations
Evidence codes: IEA electronic annotation

Associated genes (1):
- Dlx3 (distal-less homeobox 3): implicated via orthology, IEA based on DLX3 (Hsa)

Disease: amelogenesis imperfecta type 4
An amelogenesis imperfecta which can has material basis in mutation in the DLX3 gene.
Identifier: DOID:0110053
Synonyms: AI4; AIHHT; Amelogenesis Imperfecta, Hypomaturation-Hypoplastic Type, with Taurodontism; amelogenesis imperfecta type IV; HYPOMATURATION-HYPOPLASTIC AMELOGENESIS IMPERFECTA WITH TAURODONTISM
Parent terms: is a autosomal dominant disease; is a amelogenesis imperfecta
